Disease: pulpitis
Species: Mus musculus
Database: Alliance of Genome Resources disease annotations
Description: A dental pulp disease characterized by inflammation.
Identifier: DOID:11121
Synonyms: endodontic inflammation; endodontic inflammations; pulpitides
Parent terms: is a dental pulp disease
Evidence codes: IEA electronic annotation

Associated genes (3):
- Ifng (interferon gamma): marker via orthology, IEA based on Ifng (Rno)
- Tlr4 (toll-like receptor 4): marker via orthology, IEA based on Tlr4 (Rno)
- Il1r1 (interleukin 1 receptor, type I): marker via orthology, IEA based on Il1r1 (Rno)
